Disease: familial hyperinsulinemic hypoglycemia 4
Species: Homo sapiens
Database: Rat Genome Database disease ontology annotations
Description: A hyperinsulinemic hypoglycemia characterized by autosomal recessive inheritance of hyperinsulinemic hypoglycemia with seizures that has material basis in mutation in the HADH gene on chromosome 4q25.
Identifier: DOID:0070215
Synonyms: HHF4; hyperinsulinemic hypoglycemia due to short chain 3-hydroxylacyl-CoA dehydrogenase deficiency; hyperinsulinism due to glutamodehydrogenase deficiency; hyperinsulinism due to SCHAD deficiency; hyperinsulinism due to short chain 3-hydroxylacyl-CoA dehydrogenase deficiency
Parent terms: is a autosomal recessive disease; is a hyperinsulinemic hypoglycemia
Evidence codes: EXP inferred from experiment; IAGP association of genotype and phenotype

Genes annotated directly (3):
- HADH (hydroxyacyl-CoA dehydrogenase): EXP from CTD; IAGP from ClinVar; IAGP from OMIM; 7 more
- INSR (insulin receptor): IAGP from ClinVar PMID:23705494; IAGP from ClinVar PMID:25741868
- LOC129992931: IAGP from ClinVar PMID:29280746
